Organism: Rattus norvegicus
Source: Gene Ontology annotations
Aspect: biological process
Evidence codes: IEA electronic annotation; IMP mutant phenotype; ISO sequence orthology

Genes annotated directly (5):
- Ccl21 (C-C motif chemokine ligand 21): involved in, ISO
- Cxcl12 (C-X-C motif chemokine ligand 12): involved in, ISO
- Sell (selectin L): involved in, IMP PMID:7690324
- Ccl28 (C-C motif chemokine ligand 28): involved in, IEA; ISO
- Ccl25 (C-C motif chemokine ligand 25): involved in, ISO

GO term: negative regulation of leukocyte tethering or rolling
Any process that stops, prevents or reduces the frequency, rate or extent of leukocyte tethering or rolling.
Identifier: GO:1903237
Synonyms: down regulation of leukocyte tethering or rolling; down-regulation of leukocyte tethering or rolling; downregulation of leukocyte tethering or rolling
Parent terms: is a negative regulation of cellular extravasation; is a regulation of leukocyte tethering or rolling; is a negative regulation of leukocyte adhesion to vascular endothelial cell
Regulates: negatively regulates leukocyte tethering or rolling
